nonphotosensitive trichothiodystrophy 7
Homo sapiens, Alliance of Genome Resources disease annotations

A nonphotosensitive trichothiodystrophy characterized by cysteine- and threonine-deficient hair that displays a diagnostic alternating light and dark 'tiger-tail' banding pattern under polarization microscopy, as well as ichthyosis that has material basis in homozygous or compound heterozygous mutation in the TARS1 gene on chromosome 5p13.3.

Identifier: DOID:0111870
Synonyms: TARS1-RELATED CONDITION; TTD7
Parent terms: is a autosomal recessive disease; is a nonphotosensitive trichothiodystrophy
Evidence codes: IAGP association of genotype and phenotype

Associated genes (1):
- TARS1 (threonyl-tRNA synthetase 1): implicated, IAGP
